Organism: Dictyostelium discoideum
Source: Gene Ontology annotations
Aspect: biological process
Evidence codes: IBA biological aspect of ancestor

Genes annotated directly (1):
- DDB_G0279427 (sestrin-like protein): involved in, IBA

GO term: cellular response to leucine starvation
Any process that results in a change in state or activity of a cell (in terms of movement, secretion, enzyme production, gene expression, etc.) as a result of deprivation of leucine.
Identifier: GO:1990253
Parent terms: is a cellular response to amino acid starvation
